# 2-oxoglutarate-dependent dioxygenase activity

Organism: Danio rerio
Source: Gene Ontology annotations
Aspect: molecular function
Evidence codes: IBA biological aspect of ancestor; IEA electronic annotation; ISS sequence or structural similarity

Catalysis of the reaction: A + 2-oxoglutarate + O2 = B + succinate + CO2. This is an oxidation-reduction (redox) reaction in which hydrogen or electrons are transferred from 2-oxoglutarate and one other donor, and one atom of oxygen is incorporated into each donor.

Genes annotated directly (4):
- alkbh4 (alkB homolog 4, lysine demethylase): enables, IBA
- hspbap1 (HSPB1 associated protein 1): enables, IBA
- jmjd4 (jumonji domain containing 4): enables, ISS; IBA; IEA
- p4htmb (prolyl 4-hydroxylase, transmembrane b): enables, IBA; IEA

Genes annotated directly: enables, IEA (25):
- alkbh2 (alkB homolog 2, alpha-ketoglutarate dependent dioxygenase)
- alkbh3 (alkB homolog 3, alpha-ketoglutarate dependent dioxygenase)
- alkbh8 (alkB homolog 8, tRNA methyltransferase)
- bbox1 (gamma-butyrobetaine hydroxylase 1)
- egln1a (egl-9 family hypoxia inducible factor 1a)
- egln1b (egl-9 family hypoxia inducible factor 1b)
- egln2 (egl-9 family hypoxia inducible factor 2)
- egln3 (egl-9 family hypoxia inducible factor 3)
- kdm1a (lysine demethylase 1a)
- ogfod1 (2-oxoglutarate and iron-dependent oxygenase domain containing 1)
- ogfod3 (2-oxoglutarate and iron dependent oxygenase domain containing 3)
- p3h2 (prolyl 3-hydroxylase 2)
- p3h3 (prolyl 3-hydroxylase 3)
- p4ha1a (prolyl 4-hydroxylase, alpha polypeptide I a)
- p4ha1b (prolyl 4-hydroxylase, alpha polypeptide I b)
- p4ha2 (procollagen-proline, 2-oxoglutarate 4-dioxygenase (proline 4-hydroxylase), alpha polypeptide 2)
- p4ha3 (prolyl 4-hydroxylase, alpha polypeptide III)
- plod1a (procollagen-lysine, 2-oxoglutarate 5-dioxygenase 1a)
- riox2 (ribosomal oxygenase 2)
- si:dkey-10o6.2 (si:dkey-10o6.2)
- tet1 (tet methylcytosine dioxygenase 1)
- tet2 (tet methylcytosine dioxygenase 2)
- tet3 (tet methylcytosine dioxygenase 3)
- tmlhe (trimethyllysine hydroxylase, epsilon)
- zgc:152670 (zgc:152670)

Genes annotated directly: enables, ISS (5):
alkbh5, alkbh6, kdm7aa, kdm7ab, riox1

Further genes annotated to more specific terms (24):
- kdm2aa (lysine demethylase 2A a)
- kdm2ab (lysine demethylase 2A b)
- phf2 (PHD finger protein 2)
- jmjd6 (jumonji domain containing 6, arginine demethylase and lysine hydroxylase)
- kdm4aa (lysine demethylase 4A a)
- phyh (phytanoyl-CoA 2-hydroxylase)
- kdm6al (lysine (K)-specific demethylase 6A, like)
- kdm8 (lysine demethylase 8)
- kdm3b (lysine demethylase 3B)
- fto (FTO alpha-ketoglutarate dependent dioxygenase)
- kdm6bb (lysine demethylase 6B b)
- kdm4ab (lysine demethylase 4A b)
- phf8 (PHD finger protein 8)
- kdm5bb (lysine demethylase 5Bb)
- kdm6ba (lysine demethylase 6Ba)
- hif1an (hypoxia inducible factor 1 subunit alpha inhibitor)
- kdm5ba (lysine demethylase 5Ba)
- kdm6a (lysine demethylase 6A)
- kdm2bb (lysine demethylase 2B b)
- p3h1 (prolyl 3-hydroxylase 1)
- kdm5a (lysine demethylase 5A)
- kdm5c (lysine demethylase 5C)
- tyw5 (tRNA-yW synthesizing protein 5)
- asph (aspartate beta-hydroxylase)

Identifier: GO:0016706
Synonyms: 2-oxoglutarate dioxygenase activity; oxidoreductase activity, acting on paired donors, with incorporation or reduction of molecular oxygen, 2-oxoglutarate as one donor, and incorporation of one atom each of oxygen into both donors
Parent terms: is a oxidoreductase activity, acting on paired donors, with incorporation or reduction of molecular oxygen; is a dioxygenase activity
Child terms with annotated genes: gamma-butyrobetaine dioxygenase activity (1); procollagen-lysine 5-dioxygenase activity (1); peptidyl-proline dioxygenase activity (14); histone H3R2 demethylase activity (1); histone H4R3 demethylase activity (1); histone H3K4me/H3K4me2/H3K4me3 demethylase activity (5); oxidative RNA demethylase activity (3); broad specificity oxidative DNA demethylase activity (4); histone H4K20 demethylase activity (4); peptidyl-histidine dioxygenase activity (3); [protein]-asparagine 3-dioxygenase activity (1); phytanoyl-CoA dioxygenase activity (1); trimethyllysine dioxygenase activity (1); histone H3K36 demethylase activity (10); peptidyl-aspartic acid 3-dioxygenase activity (2); DNA 5-methylcytosine dioxygenase activity (3); peptidyl-lysine 5-dioxygenase activity (1); histone H3K27me2/H3K27me3 demethylase activity (7); tRNA(Phe) (7-(3-amino-3-carboxypropyl)wyosine37-C2)-hydroxylase activity (1); peptidyl-lysine 4-dioxygenase activity (1); peptidyl-arginine 3-dioxygenase activity (1); histone H3K9me/H3K9me2 demethylase activity (3); histone H3K9me2/H3K9me3 demethylase activity (2); DNA N6-methyladenine demethylase activity (1)
